# TG(20:4(5Z,8Z,11Z,14Z)/20:5(5Z,8Z,11Z,14Z,17Z)/20:4(5Z,8Z,11Z,14Z))

Organism: Homo sapiens
Source: Harmonizome dataset HMDB Metabolites of Enzymes
Set type: metabolite
Association: protein-metabolite associations by manual literature curation
Measurement: association by literature curation

Genes (34):
APOA1 APOA4 APOA5 APOB APOC3 APOE CD36 CEL CES1 CETP CPT1A CPT1B CPT2 DGAT1 DGAT2 LIPA LIPC LIPE LIPF LIPG LPL MGLL MOGAT1 MOGAT2 MOGAT3
MTTP P4HB PLB1 PNLIP PNLIPRP1 PNLIPRP2 PNPLA3 PNPLA4 SLC27A1

Link: http://www.hmdb.ca/metabolites/HMDB54298
